Organism: Homo sapiens
Source: DisGeNET, all sources
Class: Neoplastic Process

Score 0.3 or more (25):
- ACVR1 (activin A receptor type 1)
- AR (androgen receptor)
- BRAF (B-Raf proto-oncogene, serine/threonine kinase)
- ESR1 (estrogen receptor 1)
- ESR2 (estrogen receptor 2)
- FGFR1 (fibroblast growth factor receptor 1)
- HGF (hepatocyte growth factor)
- HIF1A (hypoxia inducible factor 1 subunit alpha)
- KRAS (KRas proto-oncogene, GTPase)
- MET (MET proto-oncogene, receptor tyrosine kinase)
- MMP3 (matrix metallopeptidase 3)
- MMP9 (matrix metallopeptidase 9)
- NF1 (neurofibromin 1)
- NOTCH1 (notch receptor 1)
- NOTCH2 (notch receptor 2)
- NTRK2 (neurotrophic receptor tyrosine kinase 2)
- PTPN11 (protein tyrosine phosphatase non-receptor type 11)
- NCOA3 (nuclear receptor coactivator 3)
- LATS1 (large tumor suppressor kinase 1)
- NDRG1 (N-myc downstream regulated 1)
- DLL3 (delta like canonical Notch ligand 3)
- HEY1 (hes related family bHLH transcription factor with YRPW motif 1)
- HEY2 (hes related family bHLH transcription factor with YRPW motif 2)
- LATS2 (large tumor suppressor kinase 2)
- KIAA1549 (KIAA1549)

Score 0.1 to 0.3 (1):
- TP53 (tumor protein p53)

Score below 0.1, mostly text-mined (4):
CAV1, IDH1, IDH2, ADAM12

Disease: Mixed oligoastrocytoma
UMLS: C0547065
